positive regulation of viral process
Canis lupus familiaris, Gene Ontology annotations

Any process that activates or increases the frequency, rate or extent of a multi-organism process in which a virus is a participant.

Identifier: GO:0048524
Parent terms: is a positive regulation of biological process; is a regulation of viral process
Regulates: positively regulates viral process
Child terms with annotated genes: positive regulation of viral genome replication (16); positive regulation by virus of viral protein levels in host cell (3); positive regulation of viral transcription (2); positive regulation of viral life cycle (12); positive regulation of viral translation (2)
Aspect: biological process
Evidence codes: IEA electronic annotation

Genes annotated directly (2):
- STOM (stomatin): involved in, IEA
- TRIM38 (tripartite motif containing 38): involved in, IEA

Further genes annotated to more specific terms (33):
- ADAR (adenosine deaminase RNA specific)
- ADARB1 (adenosine deaminase RNA specific B1)
- ATG12 (autophagy related 12)
- ATG5 (autophagy related 5)
- CLEC4G (C-type lectin domain family 4 member G)
- CNOT7 (CCR4-NOT transcription complex subunit 7)
- DDB1 (damage specific DNA binding protein 1)
- DHX9 (DExH-box helicase 9)
- FKBP6 (FKBP prolyl isomerase family member 6 (inactive))
- FURIN (furin, paired basic amino acid cleaving enzyme)
- HACD3 (3-hydroxyacyl-CoA dehydratase 3)
- HMGB1 (high mobility group box 1)
- LARP1 (La ribonucleoprotein 1, translational regulator)
- LOC119866208 (importin subunit alpha-1-like)
- MDFIC (MyoD family inhibitor domain containing)
- NOTCH1 (notch receptor 1)
- NR5A2 (nuclear receptor subfamily 5 group A member 2)
- P4HB (prolyl 4-hydroxylase subunit beta)
- PDE12 (phosphodiesterase 12)
- PPID (peptidylprolyl isomerase D)
- RAD23A (RAD23 homolog A, nucleotide excision repair protein)
- SMPD1 (sphingomyelin phosphodiesterase 1)
- TARBP2 (TARBP2 subunit of RISC loading complex)
- TBC1D20 (TBC1 domain family member 20)
- TMEM39A (transmembrane protein 39A)
- TMPRSS2 (transmembrane serine protease 2)
- TMPRSS4 (transmembrane serine protease 4)
- TOP2B (DNA topoisomerase II beta)
- TRIM11 (tripartite motif containing 11)
- TSG101 (tumor susceptibility 101)
- VAPB (VAMP associated protein B and C)
- VPS37B (VPS37B subunit of ESCRT-I)
- VPS4A (vacuolar protein sorting 4 homolog A)
